# Deactivation Of Beta-Catenin Transactivating Complex R-HSA-3769402

Organism: Homo sapiens
Source: Enrichr library Reactome 2022
Set type: genes taking part in a curated pathway
Resource: https://reactome.org/download-data

Genes (42):
- CTNNB1 (catenin beta 1)
- BTRC (beta-transducin repeat containing E3 ubiquitin protein ligase)
- YWHAZ (tyrosine 3-monooxygenase/tryptophan 5-monooxygenase activation protein zeta)
- PYGO1 (pygopus family PHD finger 1)
- SOX9 (SRY-box transcription factor 9)
- RPS27A (ribosomal protein S27a)
- SOX7 (SRY-box transcription factor 7)
- CTNNBIP1 (catenin beta interacting protein 1)
- BCL9 (BCL9 transcription coactivator)
- TLE1 (TLE family member 1, transcriptional corepressor)
- MEN1 (menin 1)
- SOX2 (SRY-box transcription factor 2)
- SRY (sex determining region Y)
- UBA52 (ubiquitin A-52 residue ribosomal protein fusion product 1)
- SOX4 (SRY-box transcription factor 4)
- UBC (ubiquitin C)
- SOX17 (SRY-box transcription factor 17)
- TLE4 (TLE family member 4, transcriptional corepressor)
- ASH2L (ASH2 like, histone lysine methyltransferase complex subunit)
- AKT2 (AKT serine/threonine kinase 2)
- TLE2 (TLE family member 2, transcriptional corepressor)
- SOX13 (SRY-box transcription factor 13)
- CBY1 (chibby 1, beta catenin antagonist)
- KMT2D (lysine methyltransferase 2D)
- SOX3 (SRY-box transcription factor 3)
- PYGO2 (pygopus family PHD finger 2)
- CTBP1 (C-terminal binding protein 1)
- UBB (ubiquitin B)
- TLE3 (TLE family member 3, transcriptional corepressor)
- HDAC1 (histone deacetylase 1)
- CHD8 (chromodomain helicase DNA binding protein 8)
- PROC (protein C, inactivator of coagulation factors Va and VIIIa)
- TCF7L1 (transcription factor 7 like 1)
- RBBP5 (RB binding protein 5, histone lysine methyltransferase complex subunit)
- XIAP (X-linked inhibitor of apoptosis)
- AKT1 (AKT serine/threonine kinase 1)
- LEF1 (lymphoid enhancer binding factor 1)
- TCF7 (transcription factor 7)
- XPO1 (exportin 1)
- TCF7L2 (transcription factor 7 like 2)
- BCL9L (BCL9 like)
- SOX6 (SRY-box transcription factor 6)
